GATA4 25053715 CHIPSEQ YYC3 HUMAN
Homo sapiens, ChEA3, literature ChIP-seq library

Content: genes bound by the factor in one published ChIP-seq study

Putative targets (1851):
AADAT, ABCA12, ABCB6, ABCC1, ABCC11, ABCC2, ABCC5, ABCD4, ABHD13, ABHD6, ABLIM3, ABO, ABT1, ACAD10, ACAD11, ACADM, ACAP2, ACBD5, ACE, ACO2, ACOT7, ACOX2, ACP3, ACP6, ACSL3,
ACSL5, ACSS1, ACSS2, ACSS3, ACTN4, ACVR1B, ADAM18, ADAM9, ADAMTS17, ADAT1, ADCY8, ADD3, ADGRA3, ADGRF1, ADGRF2P, ADGRF3, ADGRG1, ADGRG2, ADHFE1, ADI1, ADIPOR2, ADM, ADORA2B, AFAP1, AFF1,
AFG2B, AGBL2, AGBL5, AGFG1, AGFG2, AGPAT1, AHCY, AHSG, AIF1L, AJUBA, AKAP1, AKAP4, AKNA, AKR1B10, AKR1C1, AKT1S1, ALAS1, ALDH2, ALDH3A2, ALG10B, ALKBH1, ALOX5, ALS2, AMBRA1, AMOT,
AMOTL1, AMZ2P1, ANGPT2, ANKRD1, ANKRD27, ANKRD33B, ANKS6, ANO3, ANXA10, ANXA11, ANXA13, ANXA2, ANXA2P1, ANXA3, ANXA4, AOX1, AP1M1, AP1S3, AP2A1, AP2S1, APEX1, APOBEC2, APOBEC3A, APOD, APOL4,
APOL6, AQP10, ARAP3, ARFGEF2, ARFIP2, ARG2, ARGFX, ARHGAP25, ARHGAP27, ARHGAP31, ARHGAP35, ARHGAP39, ARHGAP45, ARHGAP5, ARHGAP8, ARHGEF1, ARHGEF28, ARID1A, ARID3A, ARL13B, ARL14, ARL5B, ARL6IP6, ARL8B, ARMC5,
ARNT, ARRB1, ARRDC4, ARV1, ARVCF, ASAP2, ASB8, ASF1B, ASTE1, ATAD2, ATAD3A, ATE1, ATF3, ATG13, ATL2, ATP1A1, ATP1B1, ATP2B1, ATP2B4, ATP5PD, ATP6AP1L, ATP6V0A1, ATP6V0E1, ATP6V1C2, ATP6V1E1,
ATRN, ATXN1, ATXN7L1, B3GNT2, B3GNT6, B4GALNT3, B4GALT1, BAHCC1, BAMBI, BANF2, BATF, BATF2, BATF3, BAZ1A, BBC3, BCAR3, BCAS1, BCAT2, BCL6, BCL9L, BCOR, BDH1, BET1, BHLHA15, BHLHE40,
BIK, BIN1, BIRC3, BLVRB, BMP10, BMP7, BMPR1A, BPNT2, BRD3, BSCL2, BTBD10, BTBD2, BTG1, BTN1A1, BUB1, C1QTNF8, C20orf204, C4BPB, C5AR1, C5orf63, C9, CA13, CA6, CABIN1, CACHD1,
CACNG1, CALM1, CANT1, CAPN1, CAPN2, CAPRIN2, CARMIL1, CASC3, CASD1, CASR, CASTOR2, CASTOR3P, CATSPERB, CBFB, CBLC, CBR4, CBX5, CBY3, CCDC106, CCDC127, CCDC150, CCDC191, CCDC34, CCDC85C, CCDC88A,
CCDC88B, CCDC90B, CCKAR, CCL20, CCL23, CCL28, CCN2, CCNB2, CCNG1, CCNYL1, CCT2, CCT5, CD200R1L, CD248, CD4, CD44, CD55, CD58, CD59, CDC14B, CDC25C, CDC27, CDC42, CDC42BPA, CDC42EP1,
CDC42EP4, CDC42EP5, CDC42SE2, CDC6, CDCA3, CDCA7L, CDCP1, CDH1, CDH2, CDH6, CDHR1, CDK12, CDK3, CDK4, CDK7, CDKL1, CDR2, CDX2, CEACAM16, CEACAM18, CEBPA, CEBPG, CECR7, CELA3B, CEP126,
CEP63, CEP76, CEP78, CERK, CERKL, CERS1, CERS2, CFAP45, CFAP65, CFI, CFLAR, CHD1, CHD3, CHKA, CHML, CHMP1B, CHMP2B, CHN2, CHPT1, CHRM1, CHRNB4, CHST13, CILK1, CIPC, CISH,
CITED4, CKS1B, CLDN1, CLDN22, CLDN23, CLDN4, CLDN9, CLDND1, CLEC14A, CLIP2, CLN8, CLU, CMPK2, CNBP, CNIH1, CNIH3, CNKSR3, CNN3, CNNM3, COBLL1, COG1, COIL, COLEC12, COMTD1, COP1,
COPB2, COQ4, COQ5, COQ8A, COQ8B, CORO2A, COTL1, COX16, COX7A1, COXFA4L2, CP, CPA1, CPA6, CPEB4, CPLX1, CPSF4L, CRCP, CREB3L1, CREB3L3, CRIM1, CRIP1, CRISP3, CRLF3, CRLS1, CRYBG3,
CSE1L, CSNK1A1P1, CSPP1, CSRP3, CST1, CSTA, CTDSPL, CTNNB1, CTNND2, CTSE, CTSH, CTSK, CTSL3P, CUX1, CXADR, CXCL17, CXCL2, CXCL5, CYB5D2, CYB5R4, CYCSP52, CYMP, CYP17A1, CYP2B7P, CYP2D6,
CYP2R1, CYP39A1, CYP3A43, CYP4F12, CYTH1, CYTH3, CYTIP, CYTOR, DAB2, DACT1, DACT2, DAGLB, DAPK1, DAPL1, DAZL, DBI, DBNL, DBR1, DCAF11, DCAF8L1, DCLK3, DCP1A, DCUN1D5, DDIT4, DDOST,
DDX11, DDX59, DEGS1, DEGS2, DENND1A, DENND4A, DESI1, DET1, DGAT1, DGKD, DHRS3, DHX32, DHX35, DIO3OS, DISP1, DIXDC1, DKK1, DLC1, DLGAP1-AS1, DLGAP4, DLST, DLX5, DMAP1, DMKN, DMTF1,
DNAH5, DNAH6, DNAI2, DNAJA2, DNAJB7, DNAJC3, DNASE1L3, DOCK11, DOCK5, DOK4, DOLK, DOP1B, DOT1L, DPH2, DPP4, DPY19L2P2, DRAM1, DRC12, DRC2, DTL, DTX2, DUSP5P1, DUSP6, DUSP9, DUT,
DUX4, DUXA, DYNC2H1, DYNLT1, DYNLT2B, E2F1, E2F2, EAPP, EBP, ECEL1P2, ECHDC1, EDARADD, EDDM3A, EFCAB14, EFHB, EFNA1, EFNA3, EFNA5, EFNB2, EGLN1, EHBP1, EHD4, EID3, EIF2B4, EIF4E,
EIF4EBP2, ELF3, ELOVL7, EML1, ENC1, ENO3, ENPEP, ENPP7, ENTPD4, ENTPD7, EPAS1, EPB41, EPC1, EPHA3, EPHB2, EPHB3, EPN1, EPS8, ERH, ERI1, ERLEC1, ERMN, ERO1A, ERRFI1, ESCO1,
ESRP2, ETFB, ETFDH, ETS1, ETV1, ETV4, ETV5, EVPL, EWSR1, EXOC5, EXOSC8, EXT1, EXTL3, F11R, F3, FABP7, FAM131B, FAM135A, FAM151B, FAM161B, FAM186A, FAM20B, FAM32A, FAM89A, FAM99B,
FANCA, FANK1, FAR2, FBN2, FBXL12, FBXL3, FBXL9P, FBXO11, FBXO17, FBXO21, FBXO22, FBXO25, FBXO3, FBXO33, FBXW2, FBXW8, FCER1A, FCRL3, FDPS, FER, FER1L4, FERMT1, FFAR2, FGF12, FGFBP1,
FHDC1, FIGNL2, FILIP1L, FIP1L1, FKBP9P1, FLNB, FLRT2, FMN1, FMO5, FMO9P, FNBP1L, FNIP2, FNTA, FNTB, FOS, FOXC1, FOXN4, FOXO3, FPGS, FRG1, FRG1BP, FRG2, FRG2B, FRG2C, FRRS1,
FSCN1, FTCD, FTH1, FTL, FUNDC1, FUT2, FUT4, FUT7, FZD2, GAB2, GADD45A, GADD45G, GAL3ST4, GALC, GALNT5, GALNT7, GAREM1, GASK1B, GATA4, GATA6, GATAD1, GBE1, GBX2, GCM1, GCNT1,
GCNT4, GCSAM, GDF15, GDNF, GEN1, GFUS, GGA1, GGACT, GGH, GGT1, GGT8P, GHITM, GJA3, GLO1, GLTP, GMCL1, GMNN, GNA11, GNA13, GNAT3, GNB2, GNB3, GNG11, GNG2, GNLY,
GNPAT, GOLGA2P2Y, GOLGA7B, GOLIM4, GOLM1, GP1BB, GP9, GPATCH1, GPN2, GPR107, GPR119, GPR37L1, GPR45, GPR84, GPRC5A, GPRIN2, GPT2, GPX2, GRAMD1A, GRAMD2A, GRB7, GRK5, GSG1, GSK3B, GSTM3,
GSTM4, GSTM5, GSTO1, GTF2H1, GTF2H2B, GTF2I, GTF2IP1, GTF2IRD2B, GTF3C6, GTPBP1, GTPBP10, GTPBP4, GUCA2A, GUCY1A1, GUCY2GP, GULP1, GYG2, GYS2, H2AJ, H2AZ2, H2BC21, H2BC9, H4C4, H6PD, HABP2,
HAL, HAO2, HAPLN2, HBS1L, HCAR1, HCG27, HDAC2, HDDC2, HEG1, HELZ2, HEPHL1, HERC2P2, HES1, HEXIM1, HEXIM2, HIC1, HIC2, HINT1, HK1, HKDC1, HMGXB4, HMX3, HNF4A, HNMT, HNRNPF,
HNRNPL, HNRNPUL1, HOXD11, HPD, HPGD, HSD17B11, HSD17B2, HSD17B4, HSD17B6, HSD17B7P2, HSD3B1, HSF5, HSPA7, HSPB3, HSPE1, HSPG2, HTR4, HULC, HYDIN, ID1, IDH1, IFI35, IFNGR2, IFNL1, IFNL3,
IFT25, IFT70A, IGFBP3, IGFL1, IGFL2, IGSF22, IHH, IKBKB, IKZF2, IL13RA2, IL15RA, IL17RE, IL1R1, IL1RAP, IL22RA1, IL23R, IL34, IL36A, IL36G, IL38, IL4R, IL9, ILF2, ING1, INHA,
INO80C, INPP1, INSIG1, INSIG2, INVS, IQCF2, IQGAP2, IRAK2, IRF2BP2, IRF8, IRS2, IRX2, ISL1, ITGA2, ITGA6, ITIH5, ITPRID2, IVNS1ABP, JAG1, JOSD1, JUP, KAT14, KAT6B, KCND3, KCNE3,
KCNJ13, KCNJ2, KCNK12, KCNK15, KCNK2, KCNQ1, KCNS2, KCTD3, KDELR2, KDM6B, KEL, KIAA0319L, KIAA1217, KIF18B, KIF3B, KIF5B, KLF3-AS1, KLF5, KLHL13, KLHL20, KLHL28, KLHL35, KLHL38, KLHL8, KLK1,
KLK6, KMT2E, KMT2E-AS1, KNL1, KPNA6, KRABD5, KRAS, KRT18, KRT19, KRT24, KRT35, KRT8, KRTAP1-5, KRTAP24-1, KRTAP3-1, KRTAP4-1, KRTAP4-5, KRTAP4-7, KYNU, L2HGDH, L3MBTL2, LACTB2, LAD1, LAMA2, LAMB1,
LAMC1, LAMC2, LARP4, LASP1, LCN15, LDAF1, LDLR, LEFTY1, LENG9, LGALS3, LGALS4, LGALS7B, LGALS8, LGR5, LHX2, LILRA1, LILRA3, LIMA1, LIMK2, LINC01138, LIPA, LIPC, LIPH, LIPM, LMBRD2,
LMO7, LNPK, LPCAT1, LPIN1, LRBA, LRIG3, LRP8, LRR1, LRRC1, LRRC37A, LRRC59, LRRN4, LRTOMT, LSR, LTBP4, LYRM1, LYZ, MACC1, MAGEA11, MAGEF1, MAL2, MALAT1, MAML2, MAML3, MANSC1,
MAP3K13, MAP3K14, MAP3K20, MAP3K3, MAP4K3, MAP4K5, MAPK1, MAPKAPK5, MAPKBP1, MAPRE2, MAPRE3, MARCKS, MBD5, MBNL1, MBNL2, MBNL3, MBOAT7, MCCC1, MCM2, MCU, MDH1, MDM4, ME1, ME3, MECOM,
MED11, MED13L, MED31, MEIS1, MELTF, MEP1A, MESP1, MESTIT1, METTL13, METTL21A, METTL27, MFAP3, MFGE8, MGAT3, MGST2, MGST3, MIA2, MICALL2, MIEF2, MINPP1, MIR1204, MIR1252, MIR1288, MIR135A2, MIR138-2,
MIR144, MIR148B, MIR192, MIR194-1, MIR21, MIR2110, MIR2278, MIR30B, MIR31, MIR320C1, MIR331, MIR346, MIR532, MIR548C, MIR548G, MIR554, MIR556, MIR559, MIR580, MIR610, MIR642A, MIR648, MIR653, MIR663B, MIR759,
MIR760, MIR9-1, MIR935, MIR939, MIR941-1, MKRN2, MLEC, MLPH, MLXIPL, MMD, MMP1, MMP3, MMRN1, MORC1, MPC2, MRGPRX1, MRPL14, MRPL16, MRPL9, MRPS23, MRTFA, MSH3, MSH5, MSRB3, MSTO2P,
MTA3, MTCL1, MTFR1, MTHFS, MTIF3, MTMR12, MTMR2, MUC1, MUC13, MUC6, MYC, MYCBP2, MYEOV, MYH4, MYH9, MYL12B, MYO10, MYO18A, MYOF, MYORG, NAA20, NAA38, NAALAD2, NAALADL2, NACA4P,
NADK, NAGLU, NAIF1, NALF1, NAPEPLD, NARF, NAV2, NCOA5, NDFIP2, NDRG4, NEBL, NEK2, NEK4, NEK7, NEK8, NEK9, NEMF, NENF, NFATC2IP, NFATC3, NFE2, NFE2L2, NFKBIB, NFU1, NFYC,
NHSL1, NID1, NIM1K, NIN, NIPAL1, NIPBL, NIPSNAP3B, NKD2, NMD3, NME7, NMUR2, NOB1, NOCT, NOS2, NOSTRIN, NPHP1, NPR3, NPTN, NPTX1, NPY4R, NPY6RP, NQO1, NR0B2, NR4A2, NRARP,
NRP2, NSD3, NSL1, NSRP1, NSUN2, NT5C, NT5E, NTN1, NTN5, NTRK1, NTSR1, NUAK1, NUDCD3, NUDT12, NUDT15, NUDT9, NUMB, NUP210L, NUP50, NVL, NXF3, NXPH2, OAS3, OAT, OBI1,
ODAM, OLFML1, OLR1, OR10AG1, OR10V1, OR1D2, OR2M1P, OR3A4P, OR4M2, OR5B2, OR5H6, OR5M3, OR6C68, OR6V1, OR7E156P, OR9Q2, ORAI3, OSBPL1A, OSCAR, OSGEPL1, OSMR, OSR2, OSTCP1, OTOAP1, OTULIN,
OTULINL, OTX2-AS1, OXCT1, P2RX4, P2RX6, P2RY1, P3H2, PACSIN2, PADI2, PADI4, PAFAH2, PAK1, PAK4, PALM2AKAP2, PALS1, PALS2, PANX1, PANX2, PAQR7, PARD3, PARD6B, PARL, PARN, PARP12, PARP16,
PATJ, PAX2, PBX1, PCBP1, PCDHA1, PCDHA12, PCF11, PCK2, PCNA, PCTP, PCYT2, PDGFA, PDGFB, PDGFC, PDIA3, PDLIM5, PDXDC1, PDXDC2P, PDZK1, PDZK1IP1, PELI1, PERP, PGAP3, PHETA1, PHF12,
PHLDB1, PHTF2, PI4KA, PI4KAP2, PIAS1, PIBF1, PID1, PIGC, PIGR, PIH1D1, PIK3C2A, PIK3C2B, PIK3CA, PIP5K1B, PISD, PITPNA, PIWIL3, PKD1L2, PKM, PKN2, PKNOX1, PKP2, PKP4, PLA2G12B, PLA2G1B,
PLA2G2A, PLA2G4A, PLAAT2, PLAAT3, PLAAT4, PLAC8, PLAUR, PLCB1, PLCD3, PLCXD2, PLEK2, PLEKHA7, PLEKHG3, PLEKHG6, PLEKHH1, PLEKHM1, PLEKHM2, PLEKHM3, PLLP, PLXDC1, PLXNC1, PMEL, PMF1, PMS2P1, PNLDC1,
PNOC, PNPLA1, PNPLA6, PNPLA8, PODXL, POGK, POLD3, POLD4, POLR1C, POLR1E, POLR2J4, POLR3B, POLR3E, POP5, POU2F1, POU5F1B, PPA1, PPIAL4D, PPP1R12B, PPP1R12C, PPP1R13L, PPP1R14D, PPP1R15A, PPP1R15B, PPP1R2,
PPP2R1A, PPP2R3C, PPP3CA, PPP6R1, PPP6R2, PPP6R3, PPY2P, PRELID3B, PRICKLE1, PRICKLE3, PRINS, PRKAA1, PRKAB1, PRKAB2, PRKAG2, PRKCI, PRLR, PRPF40B, PRPS1, PRRT1, PRRT3, PRSS12, PRSS23, PRSS3, PRSS30P,
PRSS41, PRSS8, PRUNE1, PSAP, PSAPL1, PSMA1, PSMB2, PSMC4, PSMG4, PTAFR, PTBP1, PTER, PTGER4, PTGES, PTGR1, PTGR2, PTPN23, PTPN3, PTPRB, PTPRH, PTPRN2, PTPRR, PTPRU, PTTG1IP, PWWP2B,
PYCARD, PYROXD1, QSOX1, QSOX2, RAB11A, RAB11FIP1, RAB17, RAB31, RAB33A, RAB38, RAB3IP, RAB4A, RAD18, RAD23A, RAD23B, RAD51B, RAET1E, RALGAPA1, RALGAPA2, RANBP3L, RAP2B, RAP2C, RAPGEF1, RARB, RARRES1,
RASA2, RASD2, RASEF, RASSF10, RASSF3, RASSF6, RBAK, RBBP5, RBFOX2, RBL1, RBM39, RBMXL1, RCAN1, RDH11, RDX, REG3A, REG4, RELL1, REPS1, RERE, RETNLB, RETSAT, REXO2, RFC2, RFESD,
RFX2, RGPD2, RGS13, RGS2, RGS20, RGS3, RGS5, RGS8, RHBDD2, RHOBTB2, RHOBTB3, RHOD, RHOF, RICTOR, RIGI, RIPOR3, RNASE1, RNASE11, RNASE4, RNASEL, RNF121, RNF126, RNF145, RNF170, RNF19A,
RNF20, RNF213, RNF43, RNGTT, RNPEP, RNPEPL1, ROBO1, ROCK2, ROPN1B, RPIA, RPL13AP20, RPL22, RPL29P2, RPLP1, RPN2, RPRD2, RPS10P7, RPS15, RPS19, RPS27, RPS3A, RPS6KA5, RPS6KL1, RPS9, RPTN,
RRBP1, RRN3P2, RSBN1L, RSPH3, RSRC1, RTP2, RUMY1, RUMY2, RUMY4, RWDD1, S100A10, S100A11, S100A12, S100A16, SACK1A, SACK1B, SACK1F, SACK1G, SACM1L, SAE1, SALL4, SAMD9L, SAR1B, SARM1, SARS1,
SAV1, SCAF11, SCARNA2, SCARNA7, SCFD1, SCN3A, SCNN1A, SCRN2, SCT, SDC4, SDCCAG8, SEC14L5, SEC23IP, SECISBP2, SELENOT, SEMA3F, SEMA6A, SERHL, SERINC3, SERINC5, SERP2, SERPINB2, SERPIND1, SESN3, SESTD1,
SFRP2, SFT2D2, SFTA3, SGCZ, SGF29, SGK3, SH2B3, SH3BP4, SH3GL3, SH3RF1, SH3RF2, SHF, SHKBP1, SHPRH, SHROOM1, SIGLEC15, SIN3A, SIPA1L1, SIX1, SKA2, SKAP1, SKIC3, SKIC8, SKP2, SLAMF9,
SLC10A7, SLC11A2, SLC12A2, SLC12A2-DT, SLC12A6, SLC12A8, SLC13A1, SLC13A2, SLC16A11, SLC19A2, SLC1A3, SLC22A14, SLC22A3, SLC22A5, SLC25A13, SLC25A23, SLC25A26, SLC25A36, SLC25A3P1, SLC25A44, SLC25A45, SLC26A9, SLC29A1, SLC2A1, SLC2A6,
SLC2A8, SLC2A9, SLC35A5, SLC35D2, SLC35E1, SLC38A1, SLC38A2, SLC38A3, SLC39A14, SLC40A1, SLC44A3, SLC46A1, SLC46A3, SLC48A1, SLC4A11, SLC4A8, SLC60A1, SLC6A11, SLC6A19, SLC7A2, SLC7A7, SLC7A8, SLC9A3, SLC9C2, SLCO1B3,
SLCO2A1, SLCO2B1, SMAD5, SMG7, SMNDC1, SNAI1, SNAP29, SNAR-A6, SNAR-D, SNAR-E, SND1, SNORA55, SNORA70B, SNORA70F, SNORD12, SNORD121B, SNORD123, SNORD127, SNORD12C, SNORD90, SNRNP48, SNRPD2, SNRPE, SNX16, SNX21,
SNX27, SNX4, SOAT1, SORBS2, SOS1, SOWAHB, SOX17, SOX9, SP5, SPAG16, SPAG7, SPATA31D5P, SPEF2, SPG7, SPHAR, SPINK1, SPINK5, SPINT2, SPIRE2, SPMIP8, SPNS3, SPOCK2, SPOP, SPRED2, SPRR2A,
SPRY1, SPRYD4, SPTAN1, SPTBN1, SPTLC2, SQOR, SRC, SREBF2, SREK1, SREK1IP1, SRGAP1, SRGAP2, SRI, SRSF8, SRXN1, SS18, SSBP3, SSBP4, SSR2, SSR3, SSU72, ST3GAL1, ST3GAL2, ST6GALNAC1, ST7-OT3,
ST8SIA1, STAB2, STAG1, STAG2, STARD10, STAT6, STK16, STK17A, STK25, STK3, STK31, STK40, STON1, STT3B, SUB1, SULT1C2, SULT2A1, SULT2B1, SUMF2, SUMO1P1, SUZ12, SYCN, SYCP2, SYF2, SYNPO,
SYNRG, SYT8, TAAR1, TAAR3P, TAAR9, TACR2, TADA1, TAF1B, TAGLN, TAGLN2, TARS2, TAS2R1, TAS2R4, TAS2R41, TASP1, TAX1BP3, TBC1D10B, TBC1D15, TBC1D20, TBC1D21, TBC1D9, TBX2, TBX3, TBX6, TC2N,
TCEAL9, TCF21, TCF7L1, TCP11L2, TDRKH, TEAD4, TENT4A, TENT5A, TENT5C, TEP1, TES, TEX264, TFAP2A, TFCP2L1, TGFBR2, THAP2, THAP5, THRA, THSD4, THSD7A, TIA1, TIGD4, TIMELESS, TIMM22, TINAGL1,
TIPARP, TIPRL, TJP2, TLCD5, TLE2, TLE3, TLE4, TLL2, TM2D1, TM2D3, TM4SF1, TM4SF18, TM4SF20, TM9SF2, TMBIM1, TMC7, TMED10, TMED4, TMEM107, TMEM114, TMEM131L, TMEM135, TMEM14EP, TMEM192, TMEM207,
TMEM212, TMEM220, TMEM229B, TMEM255A, TMEM41A, TMEM44, TMEM45B, TMEM62, TMEM65, TMEM94, TMEM97, TMPO, TMPRSS11F, TMPRSS2, TNFAIP3, TNFRSF1B, TNFRSF21, TNRC18, TNRC6B, TNS3, TOB2, TOGARAM2, TOMM34, TP53I11, TPI1P3,
TPK1, TPM1, TPM3, TPPP, TPR, TPRG1L, TRAF1, TRAF3IP2, TRAF3IP3, TRAPPC2B, TRAPPC4, TRERF1, TRIM16L, TRIM40, TRIM46, TRIM48, TRIM54, TRIM64B, TRIP13, TRMT61B, TRNP1, TRRAP, TSEN2, TSG101, TSHB,
TSHZ2, TSLIG1, TSPAN15, TSPAN3, TSPAN32, TSPAN8, TTC13, TTC23L, TTC29, TTC33, TTC9, TTR, TUBB7P, TUBGCP3, TXNDC11, TXNDC2, TYK2, TYRO3, U2AF2, UACA, UBALD2, UBE2H, UBE2T, UBE2V2, UBXN7,
UBXN8, UGCG, UGT1A5, UGT1A6, UGT2B7, UIMC1, ULBP3, UNC45B, UQCRHL, USF1, USP47, USP6NL, UTRN, VAMP4, VAMP5, VCF1, VDAC2, VEPH1, VILL, VIPR1, VIPR2, VPS13D, VPS37A, VPS37C, VPS8,
VSIG1, VSIG10, VSTM2A, VTN, WARS2, WDR20, WDR31, WDR4, WDR45, WDR6, WDR74, WDR87, WDR91, WNT11, WSB1, WSB2, WWC1, WWP1, XBP1, XCL1, XK, XPA, XPR1, XRCC6, YAP1,
YEATS2, YLPM1, YWHAE, ZBED2, ZBTB25, ZBTB3, ZBTB35, ZBTB5, ZC3H15, ZC3H4, ZDHHC1, ZDHHC17, ZDHHC3, ZDHHC5, ZFAND3, ZFP3, ZFX, ZG16, ZG16B, ZMPSTE24, ZMYND8, ZNF114, ZNF219, ZNF22, ZNF253,
ZNF26, ZNF329, ZNF398, ZNF408, ZNF414, ZNF432, ZNF460, ZNF503, ZNF512, ZNF550, ZNF557, ZNF580, ZNF608, ZNF648, ZNF684, ZNF704, ZNF747, ZNF787, ZNF792, ZNF836, ZNF846, ZNF860, ZNRF3, ZSCAN30, ZSCAN5A,
ZSWIM6
